Transcription factor: ZNF680 (zinc finger protein 680)
Species: Homo sapiens
Database: ChEA3 tissue library, cervix
Content: genes co-expressed with the factor in samples of this tissue

Co-expressed genes (300):
ATL2, MYSM1, TRMT13, ZZZ3, PTAR1, PLK2, MTF2, RP13-492C18.2, ZNF678, VCPIP1, KITLG, SYDE2, PKN2, ZRANB2, ZNF644, PANK3, ZC3H11A, PAXBP1, DMXL1, ZNF831, CRY1, PTPN4, SUCLA2P3, EEF1AKMT2, LRRC58,
ZFAND1, YOD1, ATP5F1AP10, FUBP1, EFCAB7, PHIP, TLCD4-RWDD3, SMIM13, RANBP6, DENND11, FAM76B, ZGRF1, FAR1, RABGGTB, ZMYM2, LTN1, FASTKD1, TEX15, ZNF326, FHIP2A, RP11-474D14.2, HNRNPDL, USP45, ZNF451, FEM1B,
XPO4, PRKD3, BRWD1, SRSF11, PRPF39, SNRPEP8, IGHVIII-44, TENT2, NUFIP2, TRMT11, WDR43, DCAF4L2, PDE4D, TAS2R64P, SASS6, CBR4, FAM185BP, SNX13, CCDC54, AC006130.4, PTCD3, KLHL11, ADAT2, MALT1, NR2C1,
ANAPC4, USP33, RP11-673D15.8, RBM26, ALG6, AMD1, MTX3, SLC5A3, MFSD8, PNISR, RP11-451O13.1, ZNF749, SLC4A7, RIMBP3C, RBAK, THOC1, SLC30A6, TAS2R43, RBMXL1, MAP4K3, MKLN1, TTC14, LPGAT1, ZNF207, WASHC4,
PRPF40A, NMNAT1P5, SAGE1, NKTR, RNF217, GOLGA4, ZDHHC23, ANKRD26, JRKL, OOSP1P1, RP11-631M21.7, TM2D1, FRG1GP, VPS54, PRP4K, PTBP2, DNA2, RP11-416A17.1, ZBTB33, CLHC1, KLHL9, RO60, RP4-635A23.3, DYRK2, LUC7L3,
SAMD8, UHMK1, TIA1, CPNE8, RNPC3, U2SURP, ITGB3BP, ZNF148, POTEF, RBM12B, RLIM, LCORL, FBXO9, TUBE1, YTHDC2, ZBTB26, METTL4, CAPRIN2, DCUN1D4, EXOC8, RHEBP2, ZNF121, MTERF2, SMAD5, HNRNPH1,
RP11-288C17.3, MAT2A, CEP290, ROCK2, CACUL1, SENP6, TTC21B, FAM185A, FOXN2, PRKAA2, CRKL, SKIC3, PDE7A, ELK4, TBL1XR1, PMS2P3, PURA, ZNF700, NTAN1P2, RP11-192M23.1, ZBTB34, TAF1D, FBXO43, RP11-384B12.3, SPDYA,
RAVER2, TDRD3, RP11-30H9.1, RPL7AP23, ZBTB10, ETNK1, NANOGP6, CSPP1, RP3-408N23.4, RP11-384B12.2, PTCH2, PTPDC1, RHOT1, CCAR1, C2orf69, TPP2, KLHL31, CTAGE15, LRP6, RP11-241F15.1, PPWD1, UBN2, RP4-714D9.4, TMX2P1, LIN54,
RP11-568G11.4, MSL2, REV1, GLMN, RP3-405J10.5, ARL5A, ZXDB, SFMBT1, MRE11, ANKRD10, ZXDA, SPAST, MPHOSPH9, MSANTD4, RP11-536L3.4, ZNF37A, SLC35A3, CASD1, NRIP1, SLF1, CHUK, ZMAT3, ZBED5, HMGB1P7, GYG1P2,
SOCS6, FAM217A, DEPDC1, SRSF1, TCERG1, SLC35F5, FBXO22, FRG1FP, PHOSPHO2, KHDC4, TASOR, SLC25A36, DENND1B, ARGLU1, RP11-19N8.6, RANBP3L, RP11-266L9.3, CEP97, RP11-480G7.2, PLEKHA8, RP11-477E3.2, PTS, TEX56P, PAIP1P1, CRYGS,
PUS7L, CMTR2, DNM1L, ZNF189, FANCL, ZMYM1, MYBL1, ZUP1, WDR35, PDZD8, ARHGAP21, MAP3K2, BRAF, ACAD11, SHOX2, KLHL15, ABCD3, MRPL42, ZNF12, ZNF460, FAM199X, ZNF248, NSMCE4A, GK5, SSX2IP,
RANBP2, BIVM, RPL31P59, NEMP1, OR4F2P, CFHR4, CBY3, ZFP62, AC013267.1, DNAAF11P1, SUPT20H, ANKRD13C, ZNF24, SUPT7L, USP34, MIB1, MTAPP2, IPPK, SERTAD4, LRRC40, CEP57, ZNF572, SUV39H2, LRATD2, FSBP
